# golgi-associated vesicle

Organism: Homo sapiens
Source: Harmonizome dataset GO Cellular Component Annotations 2015
Set type: cellular component

Any vesicle associated with the Golgi complex and involved in mediating transport within the Golgi or between the Golgi and other parts of the cell. (Gene Ontology, GO_0005798)

Genes (29):
- SCFD1 (sec1 family domain containing 1)
- STK26 (serine/threonine kinase 26)
- TMED9 (transmembrane p24 trafficking protein 9)
- STK16 (serine/threonine kinase 16)
- TMED10 (transmembrane p24 trafficking protein 10)
- SLC2A4 (solute carrier family 2 member 4)
- ATP7A (ATPase copper transporting alpha)
- OCRL (OCRL inositol polyphosphate-5-phosphatase)
- SORT1 (sortilin 1)
- GOPC (golgi associated PDZ and coiled-coil motif containing)
- CHIC2 (cysteine rich hydrophobic domain 2)
- COPB1 (coat protein complex I subunit beta 1)
- AP3B2 (adaptor related protein complex 3 subunit beta 2)
- ACR (acrosin)
- TYR (tyrosinase)
- IGF2R (insulin like growth factor 2 receptor)
- FURIN (furin, paired basic amino acid cleaving enzyme)
- AP1G2 (adaptor related protein complex 1 subunit gamma 2)
- STEAP2 (STEAP2 metalloreductase)
- RAB8B (RAB8B, member RAS oncogene family)
- PACSIN1 (protein kinase C and casein kinase substrate in neurons 1)
- PACS1 (phosphofurin acidic cluster sorting protein 1)
- RAB27B (RAB27B, member RAS oncogene family)
- TMED2 (transmembrane p24 trafficking protein 2)
- ADAM10 (ADAM metallopeptidase domain 10)
- MAP6D1 (MAP6 domain containing 1)
- RAB14 (RAB14, member RAS oncogene family)
- SPG21 (SPG21 abhydrolase domain containing, maspardin)
- RAB8A (RAB8A, member RAS oncogene family)

Link: http://amigo.geneontology.org/amigo/term/GO:0005798
